# BCL11A (BCL11 transcription factor A)

Organism: Homo sapiens
Source: TFLink, small-scale evidence

Targets (1):
- GATA1 (GATA binding protein 1): chromatin immunoprecipitation assay, inferred by curator [GTRD, TRRUST]; PMID 23071749, 29087512, 27924024, 20542454
